small malleus
Mus musculus, Mouse Genome Informatics, Mammalian Phenotype annotations of single-gene genotypes

reduced size of the largest of the three auditory ossicles, which resembles a club or hammer

Identifier: MP:0008372
Synonyms: decreased malleus size; reduced malleus size
Parent terms: is a abnormal malleus morphology; is a small middle ear ossicles
Child terms with annotated genes: short malleus (2); malleus hypoplasia (3)

Genes whose perturbation gives this phenotype (2):
- Gdf6 (growth differentiation factor 6): Gdf6<tm1Kng>/Gdf6<tm1Kng> PMID:12606286
- Hoxa1 (homeobox A1): Hoxa1<tm1Rez>/Hoxa1<tm1Rez> PMID:15367676

Further genes annotated to more specific terms (5):
- Fgfr1 (fibroblast growth factor receptor 1)
- Foxc2 (forkhead box C2)
- Kl (klotho)
- Msx1 (msh homeobox 1)
- Tbx1 (T-box 1)
